Disease: retinitis pigmentosa 46
Species: Drosophila melanogaster
Database: Alliance of Genome Resources disease annotations
Description: A retinitis pigmentosa that has material basis in mutation in the IDH3B gene on chromosome 20p13.
Identifier: DOID:0110409
Synonyms: autosomal recessive retinitis pigmentosa, IDH3B-related; IDH3B-RELATED CONDITION; IDH3B-RELATED DISORDERS; RP46
Parent terms: is a retinitis pigmentosa
Evidence codes: IEA electronic annotation

Associated genes (1):
- Idh3b (Isocitrate dehydrogenase 3b): implicated via orthology, IEA based on IDH3B (Hsa)
